# NONMMUG004826

Organism: Mus musculus
Source: miEAA, NPInter mature

microRNAs (2):
- mmu-miR-374c-5p
- mmu-miR-369-3p
